Relations of Homo sapiens PRKCD in MSigDB transcription factor motif sets, through Pathway Commons

PRKCD has its expression controlled by HNF4A; PITX2.